Organism: Homo sapiens
Source: Human Phenotype Ontology gene annotations

Genes with this phenotype in their diseases (42):
- ESCO2 (establishment of sister chromatid cohesion N-acetyltransferase 2): Roberts syndrome (ORPHA:3103, very frequent); Juberg-Hayward syndrome (ORPHA:2319, frequent)
- SHOX (SHOX homeobox): Leri-Weill dyschondrosteosis (OMIM:127300); Langer mesomelic dysplasia (OMIM:249700); Léri-Weill dyschondrosteosis (ORPHA:240, very frequent)
- CCNQ (cyclin Q): Syndactyly-telecanthus-anogenital and renal malformations syndrome (ORPHA:140952, occasional)
- TRIP11 (thyroid hormone receptor interactor 11): achondrogenesis type IA (OMIM:200600)
- SLX4 (SLX4 structure-specific endonuclease subunit): Fanconi anemia complementation group P (OMIM:613951, occasional)
- MAFB (MAF bZIP transcription factor B): Duane retraction syndrome (ORPHA:233, occasional)
- ALG12 (ALG12 alpha-1,6-mannosyltransferase): ALG12-congenital disorder of glycosylation (OMIM:607143)
- RECQL4 (RecQ like helicase 4): Baller-Gerold syndrome (OMIM:218600, 2/6)
- FGF10 (fibroblast growth factor 10): Lacrimoauriculodentodigital syndrome (ORPHA:2363, occasional)
- RAD51C (RAD51 paralog C): Fanconi anemia complementation group O (OMIM:613390, 1/3)
- NPR2 (natriuretic peptide receptor 2): acromesomelic dysplasia 1, Maroteaux type (OMIM:602875)
- RPL26 (ribosomal protein L26): Diamond-Blackfan anemia 11 (OMIM:614900, 1/1)
- LRP4 (LDL receptor related protein 4): Cenani-Lenz syndrome (ORPHA:3258, frequent); Cenani-Lenz syndactyly syndrome (OMIM:212780, 7/12)
- PRKAR1A (protein kinase cAMP-dependent type I regulatory subunit alpha): Acrodysostosis (ORPHA:950, frequent)
- NIPBL (NIPBL cohesin loading factor): Cornelia de Lange syndrome 1 (OMIM:122470)
- TBX3 (T-box transcription factor 3): ulnar-mammary syndrome (OMIM:181450)
- EIF4A3 (eukaryotic translation initiation factor 4A3): Richieri Costa-Pereira syndrome (ORPHA:3102, frequent); Richieri Costa-Pereira syndrome (OMIM:268305, 24/24)
- PDE4D (phosphodiesterase 4D): Acrodysostosis (ORPHA:950, frequent)
- XRCC2 (X-ray repair cross complementing 2): Fanconi anemia complementation group U (OMIM:617247, 1/1)
- DHODH (dihydroorotate dehydrogenase (quinone)): postaxial acrofacial dysostosis (OMIM:263750); Postaxial acrofacial dysostosis (ORPHA:246, very frequent)
- RPS19 (ribosomal protein S19): Diamond-Blackfan anemia 1 (OMIM:105650)
- APC (APC regulator of Wnt signaling pathway): Cenani-Lenz syndrome (ORPHA:3258, frequent)
- PALB2 (partner and localizer of BRCA2): Fanconi anemia complementation group N (OMIM:610832, 2/7)
- SF3B4 (splicing factor 3b subunit 4): Nager acrofacial dysostosis (OMIM:154400, 1/1); Nager syndrome (ORPHA:245, frequent)
- IHH (Indian hedgehog signaling molecule): acrocapitofemoral dysplasia (OMIM:607778)
- RBM8A (RNA binding motif protein 8A): thrombocytopenia-absent radius syndrome (OMIM:274000, 8/26)
- IFT81 (intraflagellar transport 81): short-rib thoracic dysplasia 19 with or without polydactyly (OMIM:617895)
- TBX5 (T-box transcription factor 5): Holt-Oram syndrome (OMIM:142900, 64/144)
- RBM10 (RNA binding motif protein 10): TARP syndrome (OMIM:311900)
- GDF5 (growth differentiation factor 5): acromesomelic dysplasia 2A (OMIM:200700); acromesomelic dysplasia, Hunter-Thompson type (OMIM:201250)
- SALL4 (spalt like transcription factor 4): Duane retraction syndrome (ORPHA:233, occasional); IVIC syndrome (OMIM:147750); Duane-radial ray syndrome (OMIM:607323, 4/4); 1 more
- FANCF (FA complementation group F): Fanconi anemia complementation group F (OMIM:603467, 1/3)
- FANCI (FA complementation group I): Fanconi anemia complementation group I (OMIM:609053)
- WNT7A (Wnt family member 7A): Fuhrmann syndrome (OMIM:228930, very frequent); Phocomelia, Schinzel type (ORPHA:2879, frequent); phocomelia, Schinzel type (OMIM:276820, frequent)
- FANCB (FA complementation group B): VACTERL with hydrocephalus (ORPHA:3412, frequent)
- DONSON (DNA replication fork stabilization factor DONSON): microcephaly, short stature, and limb abnormalities (OMIM:617604, 1/29)
- DVL1 (dishevelled segment polarity protein 1): autosomal dominant Robinow syndrome 2 (OMIM:616331, 1/1)
- FGFR2 (fibroblast growth factor receptor 2): LADD syndrome 1 (OMIM:149730); Lacrimoauriculodentodigital syndrome (ORPHA:2363, occasional)
- ROR2 (ROR family WNT receptor 2): autosomal recessive Robinow syndrome (OMIM:268310, 1/2)
- RFWD3 (ring finger and WD repeat domain 3): Fanconi anemia, complementation group W (OMIM:617784, 1/1)
- CHN1 (chimerin 1): Duane retraction syndrome (ORPHA:233, occasional)
- FGFR3 (fibroblast growth factor receptor 3): Lacrimoauriculodentodigital syndrome (ORPHA:2363, occasional)

Further genes annotated to more specific terms (3):
- ATR (ATR checkpoint kinase)
- AFF4 (ALF transcription elongation factor 4)
- COL2A1 (collagen type II alpha 1 chain)

Phenotype: Hypoplasia of the radius
Underdevelopment of the radius.
Identifier: HP:0002984
Synonyms: Hypoplastic radii; Hypoplastic radius; Radial hypoplasia; Short radii; Short radius; Shortening of radius
Parent terms: is a Aplasia/Hypoplasia of the radius; is a Forearm undergrowth
Child terms with annotated genes: Hypoplasia of proximal radius (4)
